Organism: Homo sapiens
Source: miEAA, miRPathDB GO Molecular function mature

microRNAs (2):
hsa-miR-4674 hsa-miR-521

microRNA set: oxidoreductase activity acting on peroxide as acceptor
